ventricular premature beat
Mus musculus (genes given as human orthologs), Harmonizome dataset MPO Gene-Phenotype Associations

a heartbeat is initiated by abnormal electrical activation originating in the heart ventricles rather than by the sinoatrial node, the normal heartbeat initiator, before a normal heartbeat would occur (Mammalian Phenotype Ontology, MP_0009732)

Link: http://www.informatics.jax.org/searches/Phat.cgi?id=MP:0009732
Set type: phenotype
Association: gene-phenotype associations from phenotyping studies of knockout mice
Measurement: association by various assays depending on phenotype

Genes (8):
CASQ2 GJA1 KCNA1 NHLH1 RYR2 SCN1A SP4 TBX5
